suppurative otitis media
Xenopus tropicalis, Alliance of Genome Resources disease annotations

A otitis media which involves inflammation of the middle ear with infected effusion containing pus.

Identifier: DOID:11506
Synonyms: otitis media with effusion - purulent; Purulent Otitis Media
Parent terms: is a otitis media; is a Suppuration
Evidence codes: IEA electronic annotation

Associated genes (3):
- ifng (interferon gamma): marker via orthology, IEA based on IFNG (Hsa)
- LOC100485927 (toll-like receptor 2 type-2): marker via orthology, IEA based on TLR2 (Hsa)
- tlr2 (toll like receptor 2): marker via orthology, IEA based on TLR2 (Hsa)
